Organism: Homo sapiens
Source: Harmonizome dataset DGIdb Drug Targets 2026
Set type: drug
Association: protein-drug associations by data aggregation and curation
Measurement: association by data aggregation

Genes (11):
PZP, CGB5, NTS, EDN1, PGR, SERPINE1, APOE, PLG, PRL, G6PD, AR

Gene set: NORETHINDRONE ACETATE
Link: https://dgidb.org/results?searchType=drug&searchTerms=NORETHINDRONE ACETATE
